# regulation of endosperm development

Organism: Arabidopsis thaliana
Source: Gene Ontology annotations
Aspect: biological process
Evidence codes: IMP mutant phenotype

Any process that modulates the frequency, rate or extent of endosperm development.

Genes annotated directly (10):
- MPC (maternally expressed pab C-terminal): involved in, IMP PMID:18796636
- DEK1 (calpain-type cysteine protease family): involved in, IMP PMID:15647902; IMP PMID:16167900
- MEA (SET domain-containing protein): acts upstream of or within, IMP PMID:10097185
- MYB118 (myb domain protein 118): involved in, IMP PMID:27681170
- CLE8 (CLAVATA3/ESR-RELATED 8): acts upstream of or within, IMP PMID:22427333
- FIS2 (VEFS-Box of polycomb protein): acts upstream of or within, IMP PMID:10962025
- AT5G16230 (Plant stearoyl-acyl-carrier-protein desaturase family protein): involved in, IMP PMID:27681170
- FIE (Transducin/WD40 repeat-like superfamily protein): acts upstream of or within, IMP PMID:11090224
- MYB115 (myb domain protein 115): involved in, IMP PMID:27681170
- AT3G02610 (plant stearoyl-acyl-carrier desaturase family protein): involved in, IMP PMID:27681170

Identifier: GO:2000014
Parent terms: is a regulation of developmental process; is a regulation of reproductive process
Regulates: regulates endosperm development
Child terms with annotated genes: negative regulation of endosperm development (1)
